GO term: telomere localization
Species: Homo sapiens
Database: Gene Ontology annotations
Description: Any process in which a telomere is transported to, and/or maintained in, a specific location.
Identifier: GO:0034397
Synonyms: telomere localisation
Parent terms: is a chromosome localization
Child terms with annotated genes: telomere tethering at nuclear periphery (7); meiotic telomere clustering (5)
Aspect: biological process
Evidence codes: IBA biological aspect of ancestor; IEA electronic annotation

Genes annotated directly (1):
- KASH5 (KASH domain containing 5): involved in, IEA; IBA

Further genes annotated to more specific terms (7):
- MAJIN (membrane anchored junction protein)
- FBXO47 (F-box protein 47)
- TERB1 (telomere repeat binding bouquet formation protein 1)
- TERB2 (telomere repeat binding bouquet formation protein 2)
- NUP160 (nucleoporin 160)
- NUP98 (nucleoporin 98 and 96 precursor)
- SUN1 (Sad1 and UNC84 domain containing 1)
